Organism: Schizosaccharomyces pombe
Source: Gene Ontology annotations
Aspect: molecular function
Evidence codes: IBA biological aspect of ancestor; ISO sequence orthology; ISS sequence or structural similarity

Genes annotated directly (3):
- cbr1 (cytochrome b5 reductase): enables, ISO (has input cyb502; part of ergosterol biosynthetic process); ISO (has input oca8; part of ergosterol biosynthetic process); ISS
- SPOM_SPAC1F12.10C (NADPH-hemoprotein reductase): enables, IBA
- SPOM_SPCC330.03C (cytochrome b5 reductase): enables, IBA

GO term: cytochrome-b5 reductase activity, acting on NAD(P)H
Catalysis of the reaction: 2 Fe(III)-[cytochrome b5] + NAD(P)H = 2 Fe(II)-[cytochrome b5] + NAD(P)+ + H+.
Identifier: GO:0004128
Parent terms: is a oxidoreductase activity, acting on NAD(P)H, heme protein as acceptor
Child terms with annotated genes: cytochrome-b5 reductase activity, acting on NADH (1)
